Organism: Mus musculus (genes given as human orthologs)
Source: Harmonizome dataset Allen Brain Atlas Adult Mouse Brain Tissue Gene Expression Profiles
Set type: tissue
Association: gene-tissue associations by differential expression of gene across tissues
Measurement: gene expression by in situ hybridization

High expression (373):
IRAK4, SVOPL, CPA3, RPS6KA2, LBR, FLOT1, LRTM1, ZNF473, TGM6, DEFB116, SCN5A, TRIM42, STK26, TRIQK, RXFP2, TEKT4, PIGM, KLK9, RBSN, SLC25A26, NPAT, DYNLT5, RBM41, VPS51, OPN1SW,
AURKC, MNX1, OTOP3, TMEM120B, PRKACB, OVGP1, FOXN2, ZNF606, ARAF, CSTPP1, CD209, SSBP2, TPMT, ADGRF4, SLC22A14, CEP15, INTS3, MEGF6, NT5E, KLF8, KLHL11, CCDC25, BPIFB3, GPRASP1, P2RX7,
SSMEM1, ARHGAP19, TCAF1, INO80, TECTA, PTPDC1, FCER2, YWHAB, LSMEM1, ACY1, PCDHA13, SMAGP, NPEPL1, DOCK10, CD300LF, NXPH2, GRPR, TRIM35, CFAP45, SPATA6, TWIST1, MRPL1, MCOLN2, WDR64, GCM2,
TMEM120A, CDK8, FAM110C, OSMR, FUT2, FGA, MOB3A, MRGPRX2, MDP1, SEH1L, TAS2R46, ARHGEF16, IKZF2, OR7C2, STKLD1, KLK12, RGS17, CHCT1, SLC15A1, TRNT1, POMGNT2, GPR83, PRPH, PDE1C, GAD2,
LTV1, ZNF667, EPHX2, TACR1, OR5J2, BNC1, MPZL1, PGBD1, CASP6, INSYN2A, WFS1, TEKT3, GPR101, TACR2, SLC35F4, MTCH1, TAAR6, ORMDL2, CDO1, ZFP92, GPAT3, PSD, DDIAS, ARIH2, UNC13D,
TSR2, FRMD8, PYROXD2, IL31RA, THBS3, RPL21, CAV3, RABGAP1L, PDYN, MEGF10, CD68, ZNF524, RAB3IP, DLX4, SRA1, SLC75A1, IGFALS, POR, OTOR, MUC5B, PRRX1, LCMT1, FGF17, GPR119, AK2,
LZIC, AP3D1, SPG21, KLF14, ULBP1, CHL1, RRS1, TRAPPC2L, TMEM39B, KIF23, PNMT, TAC3, TBC1D13, SLC52A2, UCN, PATE2, MERTK, SYTL1, ARID4A, SLC2A9, PNCK, PQBP1, MSC, OTOF, XPO7,
PRCP, DLX6, FGF2, GAS2L3, IL1B, NRSN2, BST1, FERMT1, PTBP3, CLRN1, GABRG1, SLCO2B1, PEX5, KCNH6, BCAP29, PRRT4, PBX3, LHX6, TMEM126A, FUBP1, ALG8, GALNT16, SF3B5, PARP4, HSBP1,
ZNF726, SDCBP2, VEGFC, NINL, TOMM70, MEAF6, VPS54, GAP43, ELK3, ZNF613, SIX3, KAZN, SPATA32, LYPD1, ALK, S100G, GATA3, BBOF1, XPR1, ZDHHC17, WDR76, SELPLG, ZNF22, COX17, NR2E1,
ACTRT3, ANKZF1, BCORL1, DKC1, ADORA2A, PTPN1, PRPH2, MYBPH, ZNF773, TWF2, LMO7, ALDH3A2, CDC37, ANKFN1, RGL1, C16orf96, ERH, MRRF, NDEL1, PENK, SLC30A8, SLC35D3, TP53INP1, CRABP1, GABRB1,
INS, NSG1, CFDP1, SMYD1, GABBR1, USP22, SLC23A1, NPC2, C14orf93, PRXL2C, F2RL3, SEPTIN12, AP5M1, RSPH4A, CSPG4, TNFAIP3, LRP5, PHC1, GPS2, ABRACL, GDF1, BCL3, ELFN1, QRFPR, F13A1,
NAA16, TEX10, BCR, P2RY12, FBXO4, CREB5, ING4, UPK1B, RGS11, RNF4, CCR5, RUNX3, RAG1, SNRNP27, MBTD1, LEPROT, TRUB1, FBXO42, CD38, RNF214, TCP11X2, ZFP90, KCTD11, LIMD2, TMEM237,
IDS, SOWAHD, C5orf52, EEF1G, BRIP1, DRD2, GDF6, RBM6, SLK, CRHR2, CDC14B, ANKRD29, MAT2A, AKAP1, RDH5, CLDN14, RHOC, PIF1, RGS13, MINDY4, GJD4, RAB11B, R3HDML, PLCXD3, PLEC,
MED28, AP1S1, ZNF189, MBD1, CD80, EXOC7, BCLAF1, SDCCAG8, NME4, TRIM63, GBP5, CCDC70, FOXO3, RUFY1, CCDC154, AMDHD1, OXTR, RP9, MYLK3, ABCG8, LOC102723545, SLC25A51, EPHA5, RPL31, TFAP2C,
TMEM236, SH2D5, EEF1B2, UBTF, ACTL6B, CDKN2A, TRO, RPS19, FOXO1, WDR72, SCML4, F5, DHX30, OR13D1, NUDC, ODAPH, CD44, CNTNAP2, SGMS2, PPP1R9A, CPNE7, VLDLR, PACS1

Low expression (452):
ABT1, RBPJ, CDCA4, REG1A, WDR25, NCF4, SH2D1A, CHTF18, SLC61A1, HOXB6, C1orf52, ACER1, IRX4, NUBP2, PIK3AP1, APCS, TRMT10A, SLC7A7, CXCR2, SOWAHB, LRIF1, UBASH3A, YTHDF2, LOC100507656, MYH13,
POU2F3, SLC2A2, TTF2, SPRY4, FCRLA, SUSD3, EPHB3, CDC26, LMOD2, IBSP, ATRX, LATS1, NRG4, ERC1, PCBD2, OR2C1, TAS2R7, PTX4, CCL3L3, FAM219B, TVP23A, PM20D2, RTN4IP1, WFIKKN1, PCDHA2,
EPO, ZBTB25, CEBPG, FAM78B, PCDHGB1, LYRM1, HEPACAM2, PIGC, CYP4F2, PCDHAC1, PHF5A, CCNE2, EN2, HAO1, FANCC, BSND, ARHGAP32, KRT81, TNNI3, CST8, HAT1, VCPKMT, HSD3B1, CCDC18, LRR1,
LAMTOR3, HYLS1, TTN, PRMT7, IFT43, TRMT11, RAB39B, CCDC28B, LGSN, ARSJ, SULT2B1, KCTD21, TRAPPC11, OCIAD1, HORMAD1, PSMC2, LOC390937, PRR9, PAK4, HCK, DLC1, DCUN1D4, RNF144A, GK5, ASCC1,
GLDN, CRBN, CDX4, KAT5, GSTM2, CABP4, SLAIN2, ITGAD, MTFP1, D2HGDH, PSMF1, GYS1, PELI2, THEMIS, SMARCD2, EDEM1, LRRC71, SALL4, BCLAF3, KLF15, UAP1L1, TPD52L3, CASP14, TADA3, SCAND1,
MIA3, TICRR, ADAM21, EHHADH, MMP20, BMPR1B, DTWD2, MRGPRG, SH2D4A, AQP9, TMEM231, KNOP1, DMBX1, COQ3, SLC5A1, TESPA1, PILRB, CNIH2, GBA1, METTL5, NAPSA, NR1D1, DCX, CCR10, SPECC1,
SETD7, NRN1, IL15RA, SLC7A6OS, SRPRB, SLC38A5, CDON, ACTL7B, ZC4H2, ZNF251, SPEM2, SPOPL, IFT172, UTP3, OR11A1, TSGA10, RAD1, LRRC63, CETN3, LCTL, KCNE3, CDADC1, SERPINB7, KBTBD12, THAP1,
THRSP, PKD2L1, TMEM165, SMOC2, ZFP1, PROP1, EDEM2, ETFB, PUDP, ZNF143, ZFAND2A, CLDN23, OXA1L, TMIGD1, SMYD4, RTTN, TPCN2, IGBP1, FASTKD5, FYTTD1, HECW1, TONSL, C1orf74, CNTN6, MEX3C,
PPEF1, APBA2, RHOJ, DIS3, SEPTIN2, TRIP6, GPR160, PTPN22, HERPUD2, MRPL18, RPRD1B, WNT8B, RUVBL2, ALPI, DET1, PCGF3, PSMB2, TOMM40L, MIEF2, FAM170A, FAM8A1, DPT, CHRNE, FOLR2, PPIH,
NLRC5, IGHMBP2, POLR3K, TGFB3, RABGAP1, C2orf42, MIER3, MYB, CTDSP1, CIMIP4, CEL, MGAT4B, OR2B11, LIPI, GIMAP4, OGFOD2, SUCLG2, TUBAL3, ZNF367, SLC67A2, STK11IP, ZNF790, SLC20A2, FBXO47, TNFRSF10A,
FMNL3, NDUFB4, CDK5, KLHL9, CFAP97, ZNF519, CHFR, VWDE, TBC1D8B, LRRC47, TMEM106A, SMC6, C2CD4A, CD3D, RGMB, ERRFI1, MPZL2, RD3, PSKH1, MYC, PTH, MAST4, RBM17, FOXN4, EMC6,
CLCN7, PACSIN3, LCN9, METTL14, PRODH2, TMEM169, PIGO, SYNPO2L, TMEM266, MS4A7, S100A4, RAB33A, ISG15, PCK1, EML3, ANGPT4, CRLF2, DAO, PRDM15, H1-3, DPM2, VHL, GPAT4, MRPS11, SNRNP35,
DMAC1, C6orf163, LPAR6, CEPT1, SIAH1, CYTH4, RBM27, MGA, PALS2, COX7B, GSDMA, PCID2, NOP9, PIK3CB, NHLRC2, ZNF2, ELMOD2, NUFIP1, POM121L2, FTCD, GPR183, ADTRP, BAZ2A, S100A14, CA8,
KRT71, ASAP2, DNAAF5, SMARCA4, CISD2, CD300LD, TMPRSS11F, DCDC1, AGTRAP, NUS1, CDIN1, TUBGCP4, LPCAT1, CFAP251, PLD1, MAP3K21, PSMG3, OLFM1, RIOK1, SLC7A13, DDIT3, ZC3H12C, GPHA2, AKR1C3, GOLPH3,
CASP9, TRIM56, BCL7B, KIRREL2, LCMT2, MYL6, FAM53C, OR1M1, ADAMTS17, ZBTB40, PCYOX1L, FAM221B, TEX47, CD300LG, SLC24A2, SLC12A7, NTRK3, CD109, SUOX, TBCB, TMED9, POLA1, EPYC, MGME1, GPSM1,
PGAP3, UBA7, BRAT1, DECR1, LRRC8C, MAB21L2, MAP3K8, UFSP2, INHBB, IGF1R, TLCD3B, PRDX4, GK, PTK7, VWCE, CDH19, MYRFL, CA5A, NOXRED1, IMPDH1, CPM, RABL3, SMPX, ZNF266, MEN1,
SLURP1, ZYX, SPZ1, ZC2HC1A, FTH1, CAVIN2, CARNMT1, NUFIP2, GPAT2, PTCHD4, USP15, EIF1AY, BRICD5, KIAA0040, LOX, MRO, BPIFB1, KLRG1, ATXN7, ADPRM, TMEM132C, EYA3, ZNF879, CYB5D1, CYB561D2,
KCNMB1, PRSS38, SULT1C3, DDX11, CCL17, FGF23, INTS12, SNAP91, SSPN, ZDHHC11, PSMB9, SLC37A4, RBAK, ANGPTL6, ARRDC2, SCNN1G, CLN8, BICD1, ARID5B, MCUR1, LMNA, STK38L, UROD, TAS1R3, FAM81B,
TUBGCP2, NANOS3

Set: Central amygdalar nucleus, medial part
